# anterior uveitis

Organism: Xenopus laevis
Source: Alliance of Genome Resources disease annotations
Evidence codes: IEA electronic annotation

Inflammation of the anterior uvea comprising the iris, angle structures, and the ciliary body. Manifestations of this disorder include ciliary injection, exudation into the anterior chamber, iris changes, and adhesions between the iris and lens (posterior synechiae). Intraocular pressure may be increased or reduced.

Associated genes (11):
- c2.L (complement C2 L homeolog): implicated via orthology, IEA based on C2 (Hsa)
- c3.L (complement C3 L homeolog): marker via orthology, IEA based on C3 (Hsa)
- c3.S (complement C3 S homeolog): marker via orthology, IEA based on C3 (Hsa)
- cfb.L (complement factor B L homeolog): marker via orthology, IEA based on CFB (Hsa)
- cfb.S (complement factor B S homeolog): marker via orthology, IEA based on CFB (Hsa)
- cfh.L (complement factor H L homeolog): implicated via orthology, IEA based on CFH (Hsa)
- cfh.S (complement factor H S homeolog): implicated via orthology, IEA based on CFH (Hsa)
- tlr2.L (toll like receptor 2 L homeolog): implicated via orthology, IEA based on TLR2 (Hsa)
- tlr2.S (toll like receptor 2 S homeolog): implicated via orthology, IEA based on TLR2 (Hsa)
- tnf.L (tumor necrosis factor L homeolog): implicated via orthology, IEA based on TNF (Hsa)
- tnf.S (tumor necrosis factor S homeolog): implicated via orthology, IEA based on TNF (Hsa)

Further genes annotated to more specific terms (74):
il21r.L, vim.S, crp.4.L, ifng.S, hmox1.S, vdr.L, vim.L, crp.L, vegfa.L, cd40lg.L, tgfb1.S, il6.L, nos3.L, adipoq.L, irf8.L, hmox1.L, irf8.S, il10.S, il1b.S, proz.L, mmp2.S, adipoq.S, mmp9.S, stat4.L, serpine1.L,
cd40lg.S, il1b.L, cat.L, cat.3.L, fas.S, cyp1a1.S, ptpn22.L, vwf.L, ikbkg.L, sod1.S, dhcr7.L, il18.L, fut2.L, il18.S, ifng.L, ctla4.L, mbl2.L, f5.L, edn1.S, il6.S, ace.L, vdr.S, vegfa.S, dhcr7.S, cyp1a1.L,
mmp9.2.L, stat3.L, fut2.S, cpb2.S, tnfrsf1a.L, edn1.L, itga2.L, ctla4.S, cat.3.S, crp.2.S, serpine1.S, il10.L, mmp9.2.S, sod1.L, vim.2.L, il21r.S, tgfb1.L, cat.2.L, tnfrsf1a.S, crp.2.L, cat.2.S, cpb2.L, tlr3.L, slc11a1.L

Identifier: DOID:1407
Parent terms: is a panuveitis
Child terms with annotated genes: Behcet's disease (80); iridocyclitis (2)
